developing vasculature of renal medulla
Mus musculus, Alliance of Genome Resources curated wild-type expression

Identifier: EMAPA:28069
Parent terms: part of renal medulla; part of renal vasculature
Child terms with annotated genes: developing capillary of renal medulla (1)
Aspect: anatomical structure

Genes expressed here (1):
- Aqp1 (aquaporin 1): (TS22, immunohistochemistry) PMID:39137214

Further genes annotated to more specific terms (1):
Ostf1
